Organism: Danio rerio
Source: FishEnrichr library GO Molecular Function 2018
Set type: genes annotated to a Gene Ontology molecular function

Genes (10):
- cited2 (Cbp/p300 interacting transactivator with ED-rich tail 2)
- cited4a (Cbp/p300 interacting transactivator with ED-rich tail 4a)
- cited4b (Cbp/p300 interacting transactivator with ED-rich tail 4b)
- kdm6a (lysine demethylase 6A)
- kdm6al (lysine (K)-specific demethylase 6A, like)
- kdm6ba (lysine demethylase 6Ba)
- kdm6bb (lysine demethylase 6B b)
- tfap2b (transcription factor AP-2 beta)
- wbp2 (WW domain binding protein 2)
- wbp2nl (WBP2 N-terminal like)

Set: transcriptional activator activity, RNA polymerase II transcription factor binding (GO:0001190)
